# autosomal dominant intellectual developmental disorder 39

Organism: Rattus norvegicus
Source: Rat Genome Database disease ontology annotations
Evidence codes: ISO sequence orthology; ISS sequence or structural similarity

An autosomal dominant intellectual developmental disorder that has material basis in an autosomal dominant heterozygous mutation in the MYT1L gene on chromosome 2p25.3.

Genes annotated directly (1):
- Myt1l (myelin transcription factor 1-like): ISO from OMIM; ISO from ClinVar PMID:25741868; ISS from MouseDO

Identifier: DOID:0070069
Synonyms: autosomal dominant mental retardation 39; autosomal dominant mental retardation 39, and obesity; autosomal dominant non-syndromic intellectual disability 39; INTELLECTUAL DISABILITY, AUTOSOMAL DOMINANT 39; MRD39; MYT1L-RELATED CONDITION
Parent terms: is a autosomal dominant intellectual developmental disorder
